Foxo1 (forkhead box O1)
Mus musculus, TFLink, small-scale evidence

Targets (50):
- Klf2 (Kruppel-like transcription factor 2 (lung)): chromatin immunoprecipitation assay, inferred by curator [GTRD, TRRUST]; PMID 27924024, 29087512, 19136962
- Ppargc1a (peroxisome proliferative activated receptor, gamma, coactivator 1 alpha): inferred by curator [TRRUST]; PMID 17390079, 29087512
- Sell (selectin, lymphocyte): inferred by curator [TRRUST]; PMID 20831893, 29087512, 19136962
- Myh7 (myosin, heavy polypeptide 7, cardiac muscle, beta): inferred by curator [TRRUST]; PMID 25477432, 29087512
- Bcl2l11 (BCL2 like 11): chromatin immunoprecipitation assay, inferred by curator [GTRD, TRRUST]; PMID 27924024, 29087512, 16006742
- Casp8 (caspase 8): chromatin immunoprecipitation assay, inferred by curator [GTRD, TRRUST]; PMID 15565601, 29087512, 27924024
- Igfbp1 (insulin-like growth factor binding protein 1): chromatin immunoprecipitation assay, inferred by curator [GTRD, TRRUST]; PMID 12163409, 29087512, 27924024
- Lpl (lipoprotein lipase): inferred by curator [TRRUST]; PMID 29087512, 12586369
- Edn1 (endothelin 1): inferred by curator [TRRUST]; PMID 29087512, 19887561
- Pik3r1 (phosphoinositide-3-kinase regulatory subunit 1): inferred by curator [TRRUST]; PMID 19944124, 29087512
- Adipoq (adiponectin, C1Q and collagen domain containing): inferred by curator [TRRUST]; PMID 17090532, 29087512
- Srebf1 (sterol regulatory element binding transcription factor 1): chromatin immunoprecipitation assay, inferred by curator [GTRD, TRRUST]; PMID 20868688, 29087512, 27924024, 22511764
- Ccng2 (cyclin G2): chromatin immunoprecipitation assay, inferred by curator [GTRD, TRRUST]; PMID 27924024, 29087512, 14966295
- Nos3 (nitric oxide synthase 3, endothelial cell): inferred by curator [TRRUST]; PMID 29087512, 16100571
- Pck1 (phosphoenolpyruvate carboxykinase 1, cytosolic): chromatin immunoprecipitation assay, inferred by curator [GTRD, TRRUST]; PMID 16804074, 29087512, 27924024, 20655898, 20421289
- Pdx1 (pancreatic and duodenal homeobox 1): inferred by curator [TRRUST]; PMID 29087512, 12488434, 21335550, 16644672
- Cdkn1a (cyclin dependent kinase inhibitor 1A): inferred by curator [TRRUST]; PMID 24769335, 29087512, 23918930
- Ccl2 (C-C motif chemokine ligand 2): inferred by curator [TRRUST]; PMID 29087512, 19026986
- Apoc3 (apolipoprotein C-III): inferred by curator [TRRUST]; PMID 20655898, 15546000, 29087512
- Gck (glucokinase): chromatin immunoprecipitation assay, inferred by curator [GTRD, TRRUST]; PMID 18805788, 29087512, 27924024
- Egr1 (early growth response 1): inferred by curator [TRRUST]; PMID 22865884, 29087512
- Cdkn1b (cyclin dependent kinase inhibitor 1B): chromatin immunoprecipitation assay, inferred by curator [GTRD, TRRUST]; PMID 12904304, 29087512, 27924024
- Nanos3 (nanos C2HC-type zinc finger 3): inferred by curator [TRRUST]; PMID 29087512, 16100571
- Ccr7 (C-C motif chemokine receptor 7): chromatin immunoprecipitation assay, inferred by curator [GTRD, TRRUST]; PMID 27924024, 29087512, 19136962
- Fshb (follicle stimulating hormone beta): inferred by curator [TRRUST]; PMID 29087512, 24065703
- Bax (BCL2-associated X protein): chromatin immunoprecipitation assay, inferred by curator [GTRD, TRRUST]; PMID 15817464, 29087512, 27924024
- Fasl (Fas ligand): inferred by curator [TRRUST]; PMID 12560069, 29087512, 16006742
- Pparg (peroxisome proliferator activated receptor gamma): inferred by curator [TRRUST]; PMID 29087512, 19289458
- Ccl20 (C-C motif chemokine ligand 20): inferred by curator [TRRUST]; PMID 29087512, 22240809
- Alpl (alkaline phosphatase, liver/bone/kidney): chromatin immunoprecipitation assay, inferred by curator [GTRD, TRRUST]; PMID 29087512, 27924024, 11786925
- Ccnd1 (cyclin D1): inferred by curator [TRRUST]; PMID 12391153, 29087512
- Ostn (osteocrin): inferred by curator [TRRUST]; PMID 17950246, 29087512
- Il7r (interleukin 7 receptor): chromatin immunoprecipitation assay, inferred by curator [GTRD, TRRUST]; PMID 27924024, 29087512, 19136962
- Angpt2 (angiopoietin 2): inferred by curator [TRRUST]; PMID 25855898, 29087512
- Ins2 (insulin II): inferred by curator [TRRUST]; PMID 29087512, 21335550
- Bglap2 (bone gamma-carboxyglutamate protein 2): inferred by curator [TRRUST]; PMID 29087512, 21471200
- Ikzf1 (IKAROS family zinc finger 1): inferred by curator [TRRUST]; PMID 22291095, 29087512
- Pdk4 (pyruvate dehydrogenase kinase, isoenzyme 4): chromatin immunoprecipitation assay, inferred by curator [GTRD, TRRUST]; PMID 17079227, 29087512, 27924024
- G6pc1 (glucose-6-phosphatase catalytic subunit 1): chromatin immunoprecipitation assay, inferred by curator [GTRD, TRRUST]; PMID 18847435, 20421289, 12507516, 12556524, 27924024, 16037130 and 4 more
- Adipor1 (adiponectin receptor 1): chromatin immunoprecipitation assay, inferred by curator [GTRD, TRRUST]; PMID 18789331, 29087512, 27924024
- Ccnd2 (cyclin D2): chromatin immunoprecipitation assay, inferred by curator [GTRD, TRRUST]; PMID 12391153, 29087512, 27924024
- Mmp13 (matrix metallopeptidase 13): inferred by curator [TRRUST]; PMID 29087512, 21670150
- Foxa2 (forkhead box A2): chromatin immunoprecipitation assay, inferred by curator [GTRD, TRRUST]; PMID 27924024, 29087512, 16644672
- Akt1 (Akt serine/threonine kinase 1): inferred by curator [TRRUST]; PMID 19944124, 29087512
- Trim63 (tripartite motif-containing 63): inferred by curator [TRRUST]; PMID 29087512, 18612045
- Runx2 (runt related transcription factor 2): chromatin immunoprecipitation assay, inferred by curator [GTRD, TRRUST]; PMID 29087512, 20650891, 27924024
- Foxp3 (forkhead box P3): inferred by curator [TRRUST]; PMID 23359506, 29087512
- Trib3 (tribbles pseudokinase 3): chromatin immunoprecipitation assay, inferred by curator [GTRD, TRRUST]; PMID 16906224, 29087512, 27924024
- Ccr2 (C-C motif chemokine receptor 2): inferred by curator [TRRUST]; PMID 22586579, 29087512
- Lhb (luteinizing hormone beta): inferred by curator [TRRUST]; PMID 22865884, 29087512
